regulation of ossification
Homo sapiens, miEAA, miRPathDB GO Biological process mature

microRNAs (51):
hsa-let-7c-3p, hsa-miR-1-3p, hsa-miR-106b-3p, hsa-miR-124-3p, hsa-miR-125b-1-3p, hsa-miR-130a-3p, hsa-miR-135a-5p, hsa-miR-138-5p, hsa-miR-140-5p, hsa-miR-145-5p, hsa-miR-146a-5p, hsa-miR-155-5p, hsa-miR-17-5p, hsa-miR-199a-3p, hsa-miR-199a-5p, hsa-miR-200a-3p, hsa-miR-200c-3p, hsa-miR-203a-3p, hsa-miR-204-5p, hsa-miR-205-5p, hsa-miR-206, hsa-miR-21-5p, hsa-miR-214-3p, hsa-miR-22-3p, hsa-miR-221-3p,
hsa-miR-223-3p, hsa-miR-23a-3p, hsa-miR-26a-5p, hsa-miR-29a-3p, hsa-miR-29b-3p, hsa-miR-34a-3p, hsa-miR-34b-5p, hsa-miR-34c-5p, hsa-miR-378a-3p, hsa-miR-381-3p, hsa-miR-422a, hsa-miR-424-5p, hsa-miR-451a, hsa-miR-452-5p, hsa-miR-4691-5p, hsa-miR-494-3p, hsa-miR-497-5p, hsa-miR-548l, hsa-miR-548n, hsa-miR-630, hsa-miR-6716-3p, hsa-miR-6814-3p, hsa-miR-6872-5p, hsa-miR-7844-5p, hsa-miR-9-3p,
hsa-miR-9-5p
